Eyestalk
Homo sapiens, Enrichr library Jensen TISSUES

Set type: genes or proteins expressed in a tissue or cell type
Resource: http://tissues.jensenlab.org/

Genes (9):
- TMEM132D (transmembrane protein 132D)
- CACTIN (cactin, spliceosome C complex subunit)
- ARHGAP18 (Rho GTPase activating protein 18)
- GPS2 (G protein pathway suppressor 2)
- CPAMD8 (C3 and PZP like alpha-2-macroglobulin domain containing 8)
- ZSWIM2 (zinc finger SWIM-type containing 2)
- NPS (neuropeptide S)
- RMRP (RNA component of mitochondrial RNA processing endoribonuclease)
- CADM2 (cell adhesion molecule 2)
